Organism: Homo sapiens
Source: ChEA3 tissue library, circulatory
Content: genes co-expressed with the factor in samples of this tissue

Co-expressed genes (300):
CAB39, SLC16A4, RSRC1, PCDHGA1, STRN3, PXYLP1, ACVR2A, NAALADL2, TMTC3, CSNK1G3, ANKRD42, TMEM41B, TMEM68, SLC30A7, ZCCHC7, ZNF284, SDCCAG8, ARID5B, GAN, BROX, DCLRE1C, MTR, ZNF462, BCDIN3D, C5orf15,
AC000367.1, ARL6, CLCC1, DUSP19, ZNF773, TMX1, LCTL, PATJ, ZNF268, SPATA17, LUZP2, PCNX2, DR1, GSTO2, EFCAB11, SENP5, FAM76A, CEP43, PPIL6, PEX13, TMEM184C, LPIN3, DUX4L10, DUX4L11, DUX4L12,
DUX4L14, DUX4L15, POTEB2, RP11-390F10.3, RP11-439I14.3, RP11-654F3.1, RP11-767C4.1, TOMM22P6, TSPY20P, RP11-629F19.1, DTD2, CCDC170, LYSMD1, SLC25A45, ST8SIA1, PHACTR3, CRPPA, SCAND3, AC002429.5, PLAG1, PYGO1, PAN3, RIC8B, PCDHGB8P, GDAP2,
PER2, CARMIL1, UBTFL11, FAM171B, ARHGAP44, HOMER2, SLC3A1, PCDHB1, ALG14, DNAJA2, VDAC1P8, SUDS3, LDLRAD1, TCF24, TPM4P1, RP11-484L7.1, OR9Q1, FFAR2, CPEB1, CNEP1R1, OR51E2, DSEL, NMD3, RAD52, GEMIN6,
LIN54, SENP7, INPP5F, STK31, CRIPT, RP11-113I24.1, ARHGEF26, ZBTB8B, ASIC2, AC013474.4, TTC22, ADH6, CIROZ, CAMK2B, SLC35F1, CACNA1E, ANK3, AC073055.2, RP11-401N16.2, Z97634.3, GGT6, FBXL17, MARCHF6, GPR157, MYO3B,
RP11-492D6.3, ABC7-42418200C9.1, AC013470.8, MTHFD2P1, AMER3, ZNF234, IFNL3P1, KIF3B, KCNG4, EYA1, TEDDM1, CHST5, ZNF333, OPRK1, KAT7, RAP2C, TRIM72, C1orf167, XRRA1, OR5J1P, ARX, SLITRK2, SYT12, ATL3, CEPT1,
TBR1, RP1-296G17.3, AC004386.3, ACTR3BP3, AF254982.2, GLUD1P9, HMGB1P25, HSFY4P, HSFY6P, KRT16P5, MEP1AP4, MTHFD2P2, OR8B6P, RP11-113D6.3, RP11-1217F2.19, RP11-200A13.3, RP11-218D6.3, RP11-248E9.1, RP11-2L13.1, RP11-643N23.1, RP11-726G23.2, RP3-437C15.2, CTD-2369P2.10, CNOT7, LYPD4,
KLHDC7A, LRRC4C, ASB8, DUXAP7, RP5-928E24.4, LEAP2, ADAM29, STYX, HTATSF1P1, C10orf67, VN1R66P, DENND2C, AARS1P1, ABC12-47043100G14.2, ABHD17AP7, AC003958.6, AC004062.2, AC004866.1, AC005040.3, AC005042.1, AC005176.1, AC005176.3, AC005178.1, AC005626.3, AC005741.2,
AC005777.3, AC005794.1, AC006070.12, AC006133.7, AC006328.1, AC006328.9, AC006335.10, AC006390.4, AC006499.9, AC007115.3, AC007322.1, AC007322.3, AC007322.5, AC007742.3, AC007967.2, AC007967.4, AC008622.1, AC008641.1, AC008984.7, AC009161.1, LINC03052, AC009237.6, AC009477.7, AC009480.4, AC009491.1,
AC009892.2, AC009947.5, AC009969.1, AC010086.5, AC010141.1, AC010141.6, AC010141.8, AC010154.2, AC010518.2, AC010518.3, AC011233.2, AC011380.1, AC012005.2, AC012075.1, AC012363.1, AC013410.2, AC013442.1, AC015818.6, AC016734.1, AC018696.4, AC018880.1, AC018902.1, AC019185.3, AC022210.1, AC023274.4,
AC023274.6, AC024082.3, AC026449.1, AC027124.2, AC027124.3, AC053503.2, AC055866.1, AC062016.3, AC063956.1, AC063956.2, AC068287.1, AC069499.1, AC073130.2, AC073464.6, AC078974.2, AC087499.8, AC087651.1, AC090955.5, AC091069.1, AC091304.1, AC092170.1, AC092601.1, AC092628.3, AC097463.2, AC097499.2,
AC098784.1, AC103563.3, AC103563.6, AC104581.1, AC105009.1, AC106901.1, AC112719.1, AC114755.2, AC126407.1, AC127391.3, AC133104.2, AC136616.3, AC137675.1, AC138623.1, AC171558.2, ADAM20P3, AF196972.10, AF228730.5, AF238380.8, AGPAT5P1, AL031601.4, AL049872.1, AL135842.1, AL138751.1, AL158839.1

Transcription factor: MEIS1 (Meis homeobox 1)
